# Recurrent fungal infections

Organism: Homo sapiens
Source: DisGeNET, all sources
Class: Finding

Score 0.1 to 0.3 (20):
ADA, BTD, GATA2, IKBKB, IL2RA, IL2RG, CIITA, PGM3, RAG1, RAG2, RFX5, RFXAP, STAT1, STAT3, STK4, TYK2, RFXANK, EPG5, DCLRE1C, DOCK8

UMLS: C1844384
